CLK4 (Homo sapiens): relations recorded in MSigDB transcription factor motif sets

CLK4 has its expression controlled by FOXO4; HNF1A; YY1.